CCDC18 (Homo sapiens): relations recorded in curated interaction databases

CCDC18 interacts with AMOT (BioGRID) [PMID 34079125]; ANAPC2 (BioGRID) [PMID 34079125]; AP2B1 (BioGRID) [PMID 34079125]; BFSP1 (BioGRID) [PMID 33961781]; BORCS6 (BioGRID) [PMID 34079125]; CCDC13 (IntAct) [PMID 24816561]; CCDC14 (IntAct/BioGRID) [PMID 26496610, 34079125]; CDK5RAP2 (BioGRID) [PMID 34079125]; CDR2 (IntAct/BioGRID) [PMID 28514442, 33961781]; CENPQ (BioGRID) [PMID 33961781]; CEP128 (IntAct/BioGRID) [PMID 26638075]; CEP135 (IntAct/BioGRID) [PMID 26496610, 26638075, 34079125]; CEP43 (IntAct/BioGRID) [PMID 26496610]; CEP63 (IntAct/BioGRID) [PMID 26638075]; COG3 (IntAct/BioGRID) [PMID 26186194, 28514442, 33961781]; COMT (BioGRID) [PMID 33961781]; DYNLL1 (IntAct/BioGRID) [PMID 26496610]; EMILIN1 (IntAct/BioGRID) [PMID 28514442, 33961781]; EYA2 (IntAct/BioGRID) [PMID 27880917]; EZR (BioGRID) [PMID 34079125]; FAM167A (IntAct/BioGRID) [PMID 28514442, 33961781]; FAM184A (BioGRID) [PMID 33957083]; GALK2 (IntAct/BioGRID) [PMID 28514442, 33961781]; GLRX (BioGRID) [PMID 33961781]; GOLGA1 (BioGRID) [PMID 34079125].
CCDC18 interacts with HOOK2 (IntAct) [PMID 34882091]; KIF7 (IntAct/BioGRID) [PMID 26496610]; KRT18 (BioGRID) [PMID 34079125]; KRT19 (BioGRID) [PMID 34079125]; KRT8 (BioGRID) [PMID 34079125]; LATS1 (BioGRID) [PMID 34079125]; MED4 (IntAct/BioGRID) [PMID 25281560]; MIB1 (BioGRID) [PMID 31462741]; NDC80 (BioGRID) [PMID 34079125]; NDEL1 (IntAct/BioGRID) [PMID 28514442, 33961781]; ODF2 (IntAct/BioGRID) [PMID 26638075]; OFD1 (IntAct/BioGRID) [PMID 26496610, 26638075]; PCM1 (IntAct/BioGRID) [PMID 26638075, 34079125]; PCNT (BioGRID) [PMID 34079125]; POC5 (IntAct/BioGRID) [PMID 26638075]; PRKN (BioGRID) [PMID 35256949]; PRPF19 (IntAct/BioGRID) [PMID 28514442, 33961781]; PTK2 (BioGRID) [PMID 34079125]; PXN (BioGRID) [PMID 34079125]; RET (BioGRID) [PMID 26638075, 34079125]; SASS6 (BioGRID) [PMID 34079125]; SFN (IntAct/BioGRID) [PMID 36931259]; STIL (BioGRID) [PMID 34079125]; SYCE1 (BioGRID) [PMID 33961781]; SYNE3 (BioGRID) [PMID 34079125].
CCDC18 interacts with TMOD1 (BioGRID) [PMID 34079125]; TNRC6C (BioGRID) [PMID 29395067]; TPTE2 (IntAct/BioGRID) [PMID 27880917]; VPS33B (BioGRID) [PMID 29778605]; YWHAB (IntAct/BioGRID) [PMID 36931259]; YWHAE (IntAct/BioGRID) [PMID 36931259]; YWHAG (IntAct/BioGRID) [PMID 36931259]; YWHAH (IntAct/BioGRID) [PMID 36931259]; YWHAQ (IntAct/BioGRID) [PMID 36931259]; YWHAZ (IntAct/BioGRID) [PMID 36931259].